Gene list: SKMEL31 SKIN
Species: Homo sapiens
Database: Enrichr library Cancer Cell Line Encyclopedia
Set type: genes highly expressed in a cancer cell line relative to other lines
Resource: https://portals.broadinstitute.org/ccle/home

Genes (176):
LRRK2, INMT, DNAI3, FXYD1, MFSD12, SLC23A2, PLXNB3, LINC00189, CHL1-AS2, PCDH12, TRPM8, GLB1L, PKNOX2, SPARCL1, MPZ, COL9A3, THBS2, LOC401321, GDNF, MROCKI, CADM4, CAPN3, GAS7, KIAA1755, MYOZ2,
GAL3ST4, C7orf57, LPAR4, ITIH6, PCDHB15, C10orf90, FOXD2-AS1, STRA6, FGL2, S100A1, IMMP2L, FOXD3, KLHL34, SCRG1, SOX10, ST3GAL4, COL11A1, TLR7, IL1RAPL1, EMILIN1, CPXM2, EGR3, LOC100130705, CUBN, CHPF2,
MMP17, CIMAP1C, LOC100506459, PLP1, LMF1, SORCS1, BIN3-IT1, SYNM, SERPINA3, TMEM242, HTR2B, CA5B, TRAF1, GPR155, COL22A1, REG3G, ANKS1A, MBL2, EXTL1, ATP10B, ZNF106, SEMA3E, MGAM, S100B, PABPC5,
RPL23AP32, PTPRZ1, SSH1, SHC4, LOC100653010, EMCN, DAAM2, TBXA2R, CYP19A1, EDNRB, LOC157381, P2RY12, BCAS3, LOC100506457, LOC100507466, A2M, MMP15, LOXL3, TRIM51, PLEKHA4, SLC26A4, LOC100505498, MOG, MYOT, PTCHD4,
DSTYK, SDC3, CLEC1A, DNAH9, MAGEC1, ABCB4, LOXL4, PSMG3-AS1, FBXL9P, NGFR, TNS2, MINAR1, FAM167B, DACT3, KIF6, GRIK2, LINC00327, LRRC39, ANO2, ECSCR, BFSP1, LINC02915, MAGEB1, FOXD2, TYR,
WDR64, DCSTAMP, LOC100507364, MLANA, LRRTM4, CHL1, ST8SIA1, ACP5, CD36, SOX8, SH3TC2, RFTN2, COL15A1, PLA2G5, CSPG4, LGI4, AP5Z1, IBSP, SEMA3B, PMP2, TEX41, SYNPO2, ABCA8, COL4A4, ASPA,
MOSMO, ACSBG1, SLC35F1, CFAP70, TSPAN11, NPY6RP, CYP2A7, ROPN1, SULF1, ITIH5, SHISA4, ST8SIA5, INPP5F, LOC100506827, TCP11, TULP3, TRPV4, MICAL3, MAMDC2, LOC100507039, ADRA2A, OR7C1, BAALC, PLA1A, RNASE1,
FMOD
